# Malignant Neoplasm

Organism: Homo sapiens
Source: Enrichr library GeDiPNet 2023
Set type: genes associated with a disease
Resource: http://gedipnet.bicnirrh.res.in/

Genes (205):
ABAT, ABCB1, ADAD1, AHR, AKR1B10, AKT1, AKT2, ALDH1A2, APC, APOBEC3A, APOBEC3B, ARHGAP45, ARID1A, ATF2, ATM, ATP2B1, ATR, AURKA, BAP1, BAZ1B, BIRC6, BLM, BRAF, BRCA1, C8orf34,
CAPN1, CAST, CAT, CCND1, CCND2, CCND3, CCNE1, CD274, CDK4, CDK6, CDKN1A, CDKN1B, CDKN2A, CDKN2B, CDKN2B-AS1, CDKN2C, CELSR2, CERT1, CITED2, CNIH3, CRLF2, CSF1R, CTNNB1, CUX1, DAZL,
DCUN1D3, DEK, DICER1, DLC1, DNAJC10, DPYD, E2F1, EGFEM1P, EGFR, ENOX2, EPHA2, EPHA3, ERBB2, ERBB3, ERCC1, ESR1, FADS1, FADS2, FASN, FBN2, FGFR1, FTO, G6PD, GCKR, GIMD1,
GLP1R, GLRA3, GLYR1, GNAS, GPR55, GPX3, GRHL1, GSTO1, GSTT1, HMGA2, HRAS, HSF1, ID1, IL18, IL1B, IL2, ITPK1, KCNE1, KCNE2, KCNH2, KDM6A, KDR, KIAA0825, KIT, KMT5B,
KRAS, LCN2, LIN28A, LIN28B, LINC00457, LINC00867, LINC01416, LINC01592, LINC02030, LINC02343, LINC02718, LIPC, LIPC-AS1, LTF, MAML3, MAP2K1, MARCHF4, MCTP1, MDM2, MET, MIR129-2, MRE11, MSH3, MSLN, MTOR,
MYC, MYOD1, NACC1, NAGPA-AS1, NAT1, NOS3, NOTCH1, NQO1, NRAS, NT5C2, OCLN, OR6V1, PDIA3, PHB1, PIK3CA, PIK3R1, PIP, PIP5K1B, PLAUR, PLCG1, PLEKHS1, POLK, PPARA, PPL, PROX1-AS1,
PTEN, PTGS2, PTPRN2, RARG, RCAN1, RET, ROGDI, SEC14L5, SEMA5B, SETD2, SF3B1, SIK3, SKP2, SLC12A2-DT, SLC30A3, SLC39A8, SLC5A5, SMARCAL1, SMIM11, SNORD50A, SNORD50B, SOD2, SRF, SST, STK11,
SUGP1, SUZ12, TAGLN, TCF7L2, TERT, TMX1, TNFAIP3, TNFRSF10A, TOP1, TP53, TPMT, TRBC2, TRBV27, TRBVA, TRPV1, TRPV5, TRPV6, UBN1, UGT1A1, UST, VDR, VEGFA, VHL, WDR74, WRN,
YY1, ZCCHC8, ZFHX3, ZNF652, ZPR1
